PRKCA
Homo sapiens, Harmonizome dataset Hub Proteins Protein-Protein Interactions

protein kinase C, alpha. Protein kinase C (PKC) is a family of serine- and threonine-specific protein kinases that can be activated by calcium and the second messenger diacylglycerol. PKC family members phosphorylate a wide variety of protein targets and are known to be involved in diverse cellular signaling pathways. PKC family members also serve as major receptors for phorbol esters, a class of tumor promoters. Each member of the PKC family has a specific expression profile and is believed to play a distinct role in cells. The protein encoded by this gene is one of the PKC family members. This kinase has been reported to play roles in many different cellular processes, such as cell adhesion, cell transformation, cell cycle checkpoint, and cell volume control. Knockout studies in mice suggest that this kinase may be a fundamental regulator of cardiac contractility and Ca(2+) handling in myocytes. [provided by RefSeq, Jul 2008] (NCBI Entrez Gene Database, 5578)

Link: http://www.ncbi.nlm.nih.gov/gene/5578
Set type: hub protein
Association: protein-hub protein associations from aggregated protein-protein interaction data
Measurement: association by data aggregation

Genes (536):
AANAT ABCB1 ABL1 ABLIM1 ACACA ACO1 ACTA1 ACTA2 ACTB ACTC1 ACTG1 ACTG2 ADAM17 ADAP1 ADCY2 ADCY5 ADD1 ADD2 ADD3 ADRA1B ADRA2A ADRB2 AFAP1 AGAP2 AHR
AICDA AKAP12 AKAP13 AKAP5 AKT1 ANLN ANXA1 ANXA2 ANXA6 ANXA7 APLP1 APLP2 AQP1 AQP4 AR ARAF ARHGAP1 ARHGAP35 ARHGDIA ARHGEF1 ARHGEF17 ATF2 ATP1A1 ATP2B1 ATP2B2
AURKA AVPR1A AVPR1B AVPR2 BAD BCL2 BCL2L11 BCL7C BCR BDKRB2 BEST1 BIRC5 BNC1 BRAF BRCA1 BTG2 BTK C1QBP C5AR1 CACNA1B CACNA1C CALM1 CALY CAMK2G CAPN1
CASKIN1 CASR CAVIN2 CBL CCNK CD163 CD226 CD34 CD3G CD4 CD44 CD5 CD53 CD9 CDC25B CDC42 CDKN1A CDKN1B CFLAR CFTR CGN CHAT CHEK2 CHRND CISH
CLASRP CLDN4 CLIP1 COIL CORO1B CREBBP CREM CRYBA4 CRYBB2 CTNND1 CTPS1 CYBA CYP1A1 CYTH1 CYTH2 DAB2 DAG1 DAPK1 DBF4 DBN1 DCP1A DDI2 DDX5 DGKD DGKZ
DGUOK DLG3 DLG4 DLGAP5 DLX3 DMBT1 DNM1 DNM2 DSP DVL2 E2F1 EBAG9 EDF1 EEF1D EEF2 EGFR EGLN2 EIF2S1 EIF2S2 EIF4B EIF4E EIF6 ELAVL1 ENAH ENTPD5
EP300 ERBB2 ERBIN ESR1 EWSR1 EZR F11R F3 FAM8A1 FAS FBP1 FBXW7 FGF2 FLNA FLNC FOS FOXO1 FOXO4 FRAT1 FSCN1 FXYD1 GABRA1 GABRB1 GABRB3 GABRG2
GABRR1 GABRR2 GAP43 GFAP GFPT1 GIPC1 GIT2 GJA1 GJB1 GLRA1 GMFB GNA12 GNA15 GNAZ GNG12 GPM6A GPSM2 GRIA1 GRIA2 GRIA4 GRID2 GRIK1 GRIK2 GRIN2A GRIN2B
GRK2 GRK7 GRM1 GRM5 GRM7 GSK3A GSK3B GSTA4 GSTP1 H1-1 H2AX H2BC3 HABP4 HAND1 HAND2 HDAC7 HES1 HLA-A HMGA1 HMGA2 HMGB1 HMGN1 HMGN2 HNRNPH1 HOXA9
HOXB7 HRAS HRH1 HSP90AA1 HSPA1A HSPB1 HSPB8 HUWE1 ICAM3 ICAM5 IGF1R IGSF5 IKBKB IL1R1 IL2RA ILK INSR IQGAP1 IRS1 ITGB1 ITGB2 ITGB3 ITGB4 ITGB5 ITGB6
ITGB7 ITGB8 ITPKA ITPKB JAK1 JAM2 JAM3 KAT6B KCNA5 KCNAB2 KCNC4 KCNE1 KCNE3 KCNE4 KCNJ1 KCNJ11 KCNJ13 KCNJ4 KCNMA1 KCNQ2 KIF2C KIF3A KIR3DL1 KIT KLF5
KRAS KRT18 KRT20 KRT8 L1CAM LCK LDB3 LENG8 LMNA LMNB1 LMO7 LRP1 LYN MAP2 MAP3K3 MAP4K1 MAPK1 MAPK3 MAPK9 MAPT MARCKS MARK2 MBP MC4R MEF2C
MET MGMT MKLN1 MKNK1 MMP2 MRAS MYBBP1A MYH9 MYL9 MYLK MYO1E MYO5A MYOD1 MYOG NCF1 NCF4 NDUFS4 NF1 NFASC NFATC1 NFATC2 NFE2L2 NHERF1 NKX3-1 NMNAT1
NOS1 NOS3 NOTCH2 NOXA1 NPHS1 NPM1 NR1H4 NR1I3 NR2C1 NRAS NRGN NUCLEOLIN NUMB OCLN OGG1 OPRD1 OPRM1 PA2G4 PAG1 PALM PAM PASK PATJ PDE3A PDLIM2
PDLIM7 PDPK1 PEA15 PEBP1 PFKFB2 PFKFB3 PFKL PHF3 PICK1 PITPNA PITPNB PITPNC1 PLA2G4A PLAA PLAU PLCB1 PLCB3 PLCG1 PLCG2 PLD1 PLD2 PLEK PLXNA2 POLB POU2AF1
PPARA PPP1R12A PPP1R14A PPP1R14B PPP1R14D PPP1R1A PPP2CA PPP2CB PPP2R1A PPP2R1B PPP2R5A PPP6R3 PRKAA2 PRKCA PRKCB PRKCD PRKCE PRKCZ PRKD1 PRKD2 PRKD3 PRKG1 PRP4K PRPF40A PSEN1
PTGIR PTK2 PTPN1 PTPN11 PTPN12 PTPN6 PTPRA PTPRB RAB4A RAC1 RACK1 RAF1 RALB RALBP1 RANBP2 RARA RASGRP3 RBL1 RBL2 RBM15 RDX REV3L RGS19 RGS2 RGS7
RHO RHOA RHOB RICTOR RORA RPA2 RPL10 RPS27A RPS6 RPS6KA2 RPS6KB2 RRAD RRAS RRAS2 S1PR1 SCN2A SCTR SDC2 SDC4 SELL SEMA5A SEMG1 SEMG2 SERBP1 SERPING1
SFSWAP SGK1 SH3BP2 SHC1 SIK1 SIT1 SLC1A1 SLC2A2 SLC39A8 SLC4A4 SLC6A9 SMAD3 SMARCA5 SMC1A SNAP23 SNAP25 SPAG1 SPHK1 SPHK2 SPN SPP1 SRC SRCIN1 SRF SRSF5
SRSF7 SSTR3 STK11 STK3 STOM STXBP1 STXBP3 SYK TACSTD2 TAGLN TBC1D5 TBXA2R TCEAL1 TEAD1 TEP1 TERT TF TFRC THOC5 TIAM1 TJP1 TMPO TNNI2 TNNI3 TNNT2
TNNT3 TNP1 TNP2 TOP1 TOP2A TP53 TP53BP1 TP73 TPX2 TRIM29 TRIM41 TRPC3 TRPM4 TRPV1 TRPV4 TRPV5 TRPV6 TSC2 TTN TUBA1C TXN TYK2 UBA1 VASP VCL
VDR VIM VTN XK XRCC5 YTHDC1 YWHAB YWHAG YWHAH YWHAZ ZMYND8
